Organism: Homo sapiens
Source: CellMarker 2.0
Tissue: Parotid gland
Condition: Salivary Gland Tumor

Marker genes (1):
- Podoplanin: experiment (PMID 23262786)

Cell type: Myoepithelial cell, Parotid gland, Salivary Gland Tumor
Cell Ontology: CL:0000185
Papers: Podoplanin is a novel myoepithelial cell marker in pleomorphic adenoma and other salivary gland tumors with myoepithelial differentiation. Virchows Archiv : an international journal of pathology 2012 (PMID 23262786)
